microRNA set: GO0050897 cobalt ion binding
Species: Mus musculus
Database: miEAA, miRWalk GO mature

microRNAs (4):
- mmu-miR-15a-5p
- mmu-miR-124-3p
- mmu-miR-17-5p
- mmu-miR-24-3p
